# Skin Ulcer

Organism: Homo sapiens
Source: Harmonizome dataset CTD Gene-Disease Associations
Set type: disease
Association: gene-disease associations by manual literature curation
Measurement: association by literature curation

A discontinuity of the skin exhibiting complete loss of the epidermis and often portions of the dermis and even subcutaneous fat. (Human Phenotype Ontology, HP_0200042)

Genes (131):
LAMA3 NGF ITGB2 PEPD S100A9 EGR1 CCL2 MPO PTGS2 MAP4 IL6 BAX GRPEL1 ABCB1 MMP9 MDM2 S100A8 CCNG1 FGF9 MMP2 E2F1 BTG2 NOS2 CASP3 ACO1
SCN1A CD38 GADD45A MYL1 CDKN1A KIF20A FOS HSPA8 H2AX XDH TGFB1 PGRMC1 PHYH IGF1 CALD1 TP53 KRT1 HMOX1 CD59 TMEM97 CCNA2 EPHA2 SRXN1 ATF3 SGK1
ECI1 CCND2 TNF MGMT PRC1 TIMP1 MAD2L1 COL18A1 BIRC5 CPT2 TRIAP1 NR3C1 IL1B VEGFC CCNB1 IGFBP3 CKS2 NUSAP1 IDH1 LTBP2 MT3 MAPK3 JAK1 TRA2B FABP5
APP PKIA PCNA CRYAA SERPINB2 SERPINE1 CCN2 PELO NFKBIA CXCL5 TNC CYP27A1 XRCC4 GAPDH FAS TOP2A GDF15 G6PD S100A4 IL1A PARD6G HMGB2 TSC22D3 NEUROD1 ALDOA
CAT LYPLA1 IFRD1 UBE2C NUDT4 LMNA KCNH2 CUX1 AURKA ALDH1A1 DDIT3 CDKN1C JUN TNFRSF12A CTH DKK3 SCGB1A1 TCF3 POR FDFT1 LTBP1 PRDX2 RUNX3 GPSM2 COL8A1
GDF10 MPG COL6A2 DSC2 CASP2 MAPK8

Link: http://ctdbase.org/detail.go?type=disease&acc=MESH:D012883
